Organism: Homo sapiens
Source: ChEA3 tissue library, adipose
Content: genes co-expressed with the factor in samples of this tissue

Co-expressed genes (300):
FBXL18, HMGB1P8, AC110926.4, MAST1, RP4-701O16.5, FAM227A, POU6F2, CTB-134H23.3, BCL2L14, IZUMO2, LYPD5, PDE4C, SLC13A5, ASB18, NIBAN3, RP11-382D8.5, P2RX5-TAX1BP3, STRC, UPB1, ZNF556, RP1L1, AL354828.2, GPR82, GNG4, CALN1,
CFAP74, RP11-2I17.1, MAGIX, COX6B2, SLC5A5, SPIRE2, HAP1, SLC36A3, MOBP, PTGES3L, SLC35E3, HMGB1P39, AP005901.1, REXO1L1P, WFDC8, GSG1, CRX, HRG, RHBG, PCDH11Y, NOS2P3, ATP1B4, SCGB3A2, B3GALT5, MYT1L,
RPL39L, PCDHA9, KLF2P4, CACNG8, DMBT1L1, C13orf42, PLEKHD1, PLA2G2C, GABRP, DAND5, CA5A, TNFRSF9, CALB1, ACBD7, PEX26, C2orf81, FAM221B, ITIH6, HHLA1, SPACA6, KCNA7, PRR19, LRRK1, ABHD12B, TCF23,
RP11-240B13.2, AL356289.1, CCDC27, CYP8B1, CFAP54, SH2D3A, CATSPERG, SFTPB, RP11-566K19.12, RSPH10B2, CTC-539A10.7, RP5-1000K24.2, ZNF774, SULT2A1, MSANTD1, TSPAN10, MTND5P12, NADSYN1, C2CD3, EXD1, GABRB2, KCTD19, MAP3K15, RNFT2, RIMS2,
ELMOD1, TERB1, GOLGA6L7, AC009299.4, RASEF, MDS2, MUC17, HHLA2, NOS1, LRTOMT, MTCO1P1, TMEM45A, KLHL35, PSPN, NCMAP, PCDH11X, SLC28A2, TLCD3B, FUT8, ATP9B, SLC12A3, AC010287.1, SULT1B1, MAS1, ZNF713,
ARL10, HAMP, CYSLTR1, LRRTM4, TBC1D8B, SLC26A8, ASTN2, BCAS4, PCSK5, OR7D2, ACKR2, RP11-624J6.2, IDO2, C4orf36, IL40, LRRC57, LMX1B, SLC27A5, LIN28A, NR1I3, ZNF716, FUT3, DMBX1, RPS6P20, SLC19A4P,
LDHBP1, FSIP2, KPNA5, MROH7, HTR1D, RP11-231P20.2, MCF2L2, ZNF665, ORC4, IYD, SPATA31A7, ATXN3, EYA3, CIMIP5, PGM5P2, FTO, AL023806.1, MUCL3, MORC4, RP11-809N15.3, CYP3A43, BCL2L15, GOLGA6L1, ST8SIA5, CFAP92,
ADAMTSL3, CASP14, UTS2B, CYP2B6, PACRGL, CHRNB4, ZNF660, DPYSL5, TMEM182, GABRQ, ORAI2, SLC6A20, ZNF724, AC016712.1, MIPOL1, BLOC1S6, POU2AF1, CEACAM22P, CTD-2521M24.4, TDRD12, PCLAF, SCN2B, XXBAC-BCX105G6.12, NAT16, LRRC37A9P,
PIF1, TMEM52B, NEDD4, KHDC1, FRK, ADAM3A, CCDC150, VAX1, MPIG6B, KIAA1328, RP11-404K5.2, AC111200.2, ASIC4, ZKSCAN3, USP17L23, SRRM1P3, ZNF620, MTCO1P25, PIPOX, SPIB, FGD5P1, AGBL4, OR7E94P, MUC12, SLC22A11,
AC017081.1, AC017081.3, ZNF554, OLA1P3, RP11-570L14.1, KCNJ9, PROM2, ZDHHC22, C12orf76, C1orf167, RP11-820K3.3, KLK3, CASP16P, MED9, OPHN1, ELOCP33, MTND5P19, KRT9, AP1S3, CDHR4, L2HGDH, IGHVII-30-43, MUC4, ODAD1, DOC2A,
CHST9, AC105339.1, AGMAT, C3P1, PLEKHS1, ZSCAN22, RP11-648O15.1, RP11-1023L17.2, TMEM212, TMEM116, ERVW-2, DAO, SPC25, CLCN2, SLC44A3-AS1, VSIG1, AC008132.13, OTOG, RP11-153I24.5, ORC6, STAC2, STMND1, ZDHHC24, ALG3P1, FIRRM,
GRM4, HERC2P8, GYG2P1, SPRED3, RP11-58E21.1, ANKRD13C-DT, PRR30, ANKRD62, TMEM145, RP11-526A4.1, PTK6, ZNF793, MAB21L3, GOSR1, HERC2P5, IRGQ, ACTR3B, ZNF365, SFT2D2, SPATA21, ST8SIA2, FUT2, ADGRD2, OR4A14P, PRR20C

Transcription factor: ZNF843 (zinc finger protein 843)
